external sensory organ precursor cell IIIb
Drosophila melanogaster, Alliance of Genome Resources curated wild-type expression

Precursor cell daughter of an external sensory organ precursor cell IIb. In the development of antennal olfactory sensilla, there are two classes, pNa and pNb, which each divide asymmetrically to produce up to four types of sensory neuron per sensillum (Endo et al., 2012; Chai et al., 2019). In the microchaete lineage, there is one of these cells (the other daughter of pIIb is a glial cell), which divides to produce one neuron and one apical sheath cell (Gho et al., 1999).

Identifier: FBbt:00006022
Synonyms: pIIIb
Parent terms: is a external sensory organ precursor cell

Genes expressed here (4):
- svp (seven up): (pupal stage P6, in situ reporter) PMID:12606283
- ham (hamlet): (embryonic stage 15, RNA in situ) PMID:12193790; (embryonic stage 13, RNA in situ) PMID:12193790; 8 more
- mir-279 (mir-279 stem loop): (pupal stage P6, in situ reporter) PMID:22049409
- pros (prospero): (pupal stage P6, immunohistochemistry) PMID:12606283
